muscle cell of dorsal oblique muscle 3
Drosophila melanogaster, Alliance of Genome Resources curated wild-type expression

Any muscle cell (FBbt:00005074) that is part of some dorsal oblique muscle 3 (FBbt:00059135).

Identifier: FBbt:00110236
Synonyms: DO3 muscle cell
Parent terms: is a dorsal oblique muscle cell; part of dorsal oblique muscle 3

Genes expressed here (1):
- Ten-m (Tenascin major): (wandering third instar larval stage, in situ reporter) PMID:22426000
